# protein hydroxylation

Organism: Homo sapiens
Source: Harmonizome dataset GO Biological Process Annotations 2015
Set type: biological process

The addition of a hydroxy group to a protein amino acid. (Gene Ontology, GO_0018126)

Genes (16):
- ASPH (aspartate beta-hydroxylase)
- CRTAP (cartilage associated protein)
- EGLN1 (egl-9 family hypoxia inducible factor 1)
- EGLN2 (egl-9 family hypoxia inducible factor 2)
- EGLN3 (egl-9 family hypoxia inducible factor 3)
- HIF1AN (hypoxia inducible factor 1 subunit alpha inhibitor)
- JMJD6 (jumonji domain containing 6, arginine demethylase and lysine hydroxylase)
- OGFOD1 (2-oxoglutarate and iron dependent oxygenase domain containing 1)
- P3H1 (prolyl 3-hydroxylase 1)
- P3H2 (prolyl 3-hydroxylase 2)
- P3H3 (prolyl 3-hydroxylase 3)
- P4HA1 (prolyl 4-hydroxylase subunit alpha 1)
- P4HA2 (prolyl 4-hydroxylase subunit alpha 2)
- P4HA3 (prolyl 4-hydroxylase subunit alpha 3)
- P4HB (prolyl 4-hydroxylase subunit beta)
- PDIA2 (protein disulfide isomerase family A member 2)

Link: http://amigo.geneontology.org/amigo/term/GO:0018126
